Transcription factor: ZNF335 (zinc finger protein 335)
Species: Homo sapiens
Database: ChEA3, GTEx co-expression library
Content: the 300 genes whose expression follows the factor's most closely across GTEx samples

Co-expressed genes (300):
E4F1, ATP13A1, ZNF276, PCNX3, PRR14, CNOT3, GIGYF1, TEPSIN, VPS16, YJU2B, XAB2, RAD9A, NDOR1, ANAPC2, TUBGCP6, CTC1, SF1, SZT2, RHOT2, ZNF384, FAAP100, CXXC1, EDC4, CLASRP, TRAPPC14,
RNF31, LEMD2, PHF12, TSEN54, ANKZF1, DCAF15, TUBGCP2, TRMT2A, UNK, AP5Z1, LY6G5B, NDST2, ZNF687, GGA3, ZNF316, XRCC3, CUL9, MAU2, CRTC2, PIDD1, AFG3L1P, GMEB2, BRAT1, EMC2, TMUB2,
AP1G2, FAM193B, POLM, TYK2, DDX56, CHKB, FCSK, SRCAP, USP20, TELO2, TMEM259, PCIF1, CENPT, DDX39B, BRPF1, PAN3, CLK2, ZBTB48, SFI1, SPSB3, TOP3B, PRKRIP1, CCDC57, RNF44, ZNF7,
AKAP17A, NXF1, KMT2D, RAD51-AS1, MUTYH, PTPN23, ATAD3B, ZFAND2B, NFRKB, WDR33, SLC35H1, TOR2A, OGFOD2, GOLIM4, QRICH1, ZNF446, ATF6B, DIDO1, VPS28, SF3A2, RPL32P3, DCTN6, DNAJC15, ZNF783, HAUS5,
MDM4, KANSL1, TRABD, GAK, RXRB, RHEB, AXIN1, SMARCD1, EME2, FAM13A-AS1, FCHSD1, INO80B, HINFP, ZNF767P, PRKD2, WASH2P, KRI1, PIP4P1, HIGD1A, MOCS2, BRD2, VPS33B, ASB16-AS1, KDM4B, TSC2,
IRF3, UPF1, GTF3C5, ZBTB17, USP3, INTS15, ABCC10, MBD6, SETDB1, ILF3, PNKP, ACIN1, DDX27, PRPF3, LTO1, IKBKB, GTF3C2, CLK3, MAML1, CAPN15, ZNF266, GRK2, SART1, RCE1, ZSWIM8,
SMIM30, AKAP8L, LINC01089, CDK11A, PFDN4, PBX2, CDAN1, CSNK1D, PI4KB, ACTR5, DEF6, XRCC1, NUP85, ZNF271P, MSL1, TAF13, RBM23, CHFR, ZNF414, FBXL6, CLUHP3, PLA2G4B, STRIP1, PCGF3, BAZ2A,
DDX51, LENG8, PTPN11, ANKHD1, ZNF789, ZNF589, METTL3, ZNF862, RGL2, TAF1C, ZNF263, RBM5, WRAP73, PPOX, HEATR5A, DHX16, NCAPH2, PMS2P3, SKIC2, ZNF707, NSUN5P1, SRP9, FZR1, RTEL1, CPNE1,
PAIP1, LINS1, CCDC88B, GTF2H5, ARMC1, CCNL2, DMAP1, MMS19, TMEM147-AS1, SEMA3F-AS1, ATP5MK, CPSF7, MHENCR, KDM5C, CCAR2, ADCK5, SNRNP70, RBM10, THOC7, LIG1, NELFA, MEN1, STK11IP, ZNF500, ITFG2,
OPA1, ZNF600, ARHGEF1, PRR12, POLR2M, ULK3, ATG16L1, OSBPL1A, ABCA7, CDK5RAP3, USF1, ZSCAN25, USP21, CIC, SLIRP, CDK3, KMT5C, CHD8, DPH7, CABIN1, HPS4, EXOC5, PFDN1, STX5, SRRM2,
MGST3, CDK2AP1, HGS, ACBD6, IDUA, MTMR3, TCF25, POMP, FHIP1B, MAEA, SPPL2B, CLCN7, INTS11, KDM2A, DUS3L, NDUFB5, STRAP, EXOC3, FBXW11, PSMA3-AS1, ANKRD13D, PPP1R35, U2AF1L4, OTUD5, CAPN10,
CREBBP, METTL17, CHTF18, DGCR8, SAP25, SECISBP2, PDZD11, ATG16L2, PPIL2, TSSK3, PARP6, AGAP6, ARL6IP5, RFX1, INTS6L, TAFAZZIN, DFFA, ACD, NUCKS1, SYTL1, CASP2, PSD4, HSD17B12, WDR55, MED15
